Organism: Homo sapiens
Source: miEAA, miRWalk GO mature

microRNAs (8):
hsa-miR-106b-5p hsa-miR-15a-5p hsa-miR-16-5p hsa-miR-17-5p hsa-miR-21-5p hsa-miR-212-3p hsa-miR-26b-5p hsa-miR-93-5p

microRNA set: GO0072284 metanephric s shaped body morphogenesis
